GO term: cyclin-dependent protein serine/threonine kinase activator activity
Species: Homo sapiens
Database: Gene Ontology annotations
Description: Binds to and increases the activity of a cyclin-dependent protein serine/threonine kinase.
Identifier: GO:0061575
Parent terms: is a cyclin-dependent protein serine/threonine kinase regulator activity; is a protein serine/threonine kinase activator activity
Aspect: molecular function
Evidence codes: IBA biological aspect of ancestor; IDA direct assay; IEA electronic annotation; IGI genetic interaction; ISS sequence or structural similarity; TAS traceable author statement

Genes annotated directly (8):
- CCND1 (cyclin D1): enables, IDA (has input CDK4; directly positively regulates cyclin-dependent protein serine/threonine kinase activity) PMID:19237565; IDA PMID:19237565; TAS (part of G1/S transition of mitotic cell cycle; has input CDK6; directly positively regulates cyclin-dependent protein serine/threonine kinase activity) PMID:33854239; IEA
- MNAT1 (MNAT1 component of CDK activating kinase): enables, IEA
- CCND2 (cyclin D2): enables, IDA (part of G1/S transition of mitotic cell cycle; has input CDK4; directly positively regulates cyclin-dependent protein serine/threonine kinase activity) PMID:18827403; TAS (part of G1/S transition of mitotic cell cycle; has input CDK6; directly positively regulates cyclin-dependent protein serine/threonine kinase activity) PMID:33854239; IEA
- CCNB1 (cyclin B1): enables, IDA PMID:24746669
- CCND3 (cyclin D3): enables, TAS (part of G1/S transition of mitotic cell cycle; has input CDK4) PMID:33854239; IDA (part of G1/S transition of mitotic cell cycle; has input CDK6; directly positively regulates cyclin-dependent protein serine/threonine kinase activity) PMID:8114739; IEA
- CCNT1 (cyclin T1): enables, IDA PMID:29849146; IDA (has input CDK9) PMID:35393539; IBA
- CDK5R2 (cyclin dependent kinase 5 regulatory subunit 2): enables, TAS (has input CDK5; occurs in central nervous system) PMID:17491008; IEA; ISS (occurs in brain; has input CDK5); IBA
- CDK5R1 (cyclin dependent kinase 5 regulatory subunit 1): enables, TAS (has input CDK5; occurs in neuron) PMID:17491008; IGI with UniProtKB:P34058 (has input CDK5) PMID:17517623; IEA; IBA

Genes annotated directly: enables, IBA (9):
CCNK, CCNT2, CCNY, CCNYL1, CCNYL1B, CCNYL2, CCNYL3, CKS1B, CKS2
